Organism: Homo sapiens
Source: miEAA, GO Annotations indirect mature

microRNAs (591):
hsa-miR-4269 hsa-miR-8058 hsa-miR-7161-5p hsa-miR-4307 hsa-miR-631 hsa-miR-3664-5p hsa-miR-519d-3p hsa-miR-6780a-5p hsa-miR-485-5p hsa-miR-583 hsa-miR-106b-5p hsa-miR-877-3p hsa-miR-367-5p hsa-miR-551b-5p hsa-miR-548f-5p hsa-miR-1234-3p hsa-miR-3664-3p hsa-miR-1827 hsa-miR-548aw hsa-miR-6780a-3p hsa-miR-5699-5p hsa-miR-412-3p hsa-miR-301b-3p hsa-miR-944 hsa-miR-214-3p
hsa-miR-3937 hsa-miR-548l hsa-miR-3148 hsa-miR-634 hsa-miR-4685-3p hsa-miR-371a-5p hsa-miR-8057 hsa-miR-328-5p hsa-miR-6754-3p hsa-miR-92a-2-5p hsa-miR-217-5p hsa-miR-3065-5p hsa-let-7f-1-3p hsa-miR-424-5p hsa-miR-142-5p hsa-miR-6807-5p hsa-miR-6783-5p hsa-miR-17-3p hsa-miR-548z hsa-miR-623 hsa-miR-1185-2-3p hsa-miR-651-3p hsa-miR-653-3p hsa-miR-940 hsa-miR-4295
hsa-miR-548ah-5p hsa-miR-625-3p hsa-miR-548g-5p hsa-miR-496 hsa-miR-617 hsa-miR-4722-3p hsa-miR-548s hsa-miR-125b-5p hsa-miR-192-5p hsa-miR-6124 hsa-miR-625-5p hsa-miR-6875-3p hsa-miR-653-5p hsa-miR-3132 hsa-miR-484 hsa-miR-6872-3p hsa-miR-1249-5p hsa-miR-101-3p hsa-miR-144-3p hsa-miR-548d-3p hsa-miR-3652 hsa-miR-6779-5p hsa-miR-197-5p hsa-miR-5586-3p hsa-miR-548ah-3p
hsa-miR-378e hsa-miR-9500 hsa-miR-302a-3p hsa-miR-3924 hsa-miR-200c-3p hsa-miR-6785-5p hsa-miR-658 hsa-miR-4538 hsa-miR-384 hsa-miR-1277-5p hsa-miR-186-5p hsa-miR-3913-5p hsa-miR-1468-3p hsa-miR-5006-3p hsa-miR-4786-5p hsa-miR-378d hsa-miR-3929 hsa-miR-548e-5p hsa-miR-888-3p hsa-miR-4497 hsa-miR-5197-3p hsa-miR-122-5p hsa-miR-378c hsa-miR-3622a-3p hsa-miR-759
hsa-miR-3688-3p hsa-miR-4428 hsa-let-7e-5p hsa-miR-8088 hsa-miR-513c-3p hsa-miR-29b-3p hsa-miR-5582-3p hsa-miR-106a-3p hsa-miR-33b-3p hsa-miR-4789-5p hsa-miR-6849-3p hsa-miR-5196-5p hsa-miR-6715b-5p hsa-miR-3646 hsa-miR-4480 hsa-miR-153-5p hsa-miR-23b-3p hsa-miR-129-2-3p hsa-miR-383-3p hsa-miR-661 hsa-miR-372-3p hsa-miR-3658 hsa-miR-1538 hsa-miR-4698 hsa-miR-6513-5p
hsa-miR-149-5p hsa-miR-4526 hsa-miR-6758-5p hsa-miR-6076 hsa-miR-503-5p hsa-miR-545-5p hsa-miR-4639-3p hsa-miR-16-5p hsa-miR-1-3p hsa-miR-4684-5p hsa-miR-372-5p hsa-miR-5692a hsa-miR-10a-5p hsa-miR-513b-3p hsa-miR-1296-5p hsa-let-7g-3p hsa-miR-130a-3p hsa-miR-107 hsa-miR-3684 hsa-miR-320a-3p hsa-miR-887-5p hsa-miR-548ad-3p hsa-let-7b-5p hsa-miR-6512-3p hsa-miR-4799-3p
hsa-miR-6737-3p hsa-miR-532-3p hsa-miR-6727-3p hsa-miR-4680-5p hsa-miR-4733-5p hsa-miR-328-3p hsa-miR-3163 hsa-miR-377-5p hsa-miR-302b-5p hsa-miR-18a-3p hsa-miR-4495 hsa-miR-885-5p hsa-miR-302d-5p hsa-miR-181c-5p hsa-miR-548ar-3p hsa-miR-2276-5p hsa-miR-6851-5p hsa-miR-6720-5p hsa-miR-6759-3p hsa-miR-2116-3p hsa-miR-3133 hsa-miR-5588-5p hsa-miR-378i hsa-miR-4431 hsa-miR-7158-3p
hsa-miR-548am-3p hsa-miR-3124-3p hsa-miR-495-3p hsa-miR-4695-5p hsa-miR-181b-5p hsa-miR-3689d hsa-miR-4421 hsa-miR-765 hsa-miR-197-3p hsa-miR-4284 hsa-miR-548az-3p hsa-miR-6837-3p hsa-miR-34c-5p hsa-miR-548az-5p hsa-miR-361-5p hsa-miR-7844-5p hsa-miR-491-5p hsa-miR-103a-3p hsa-miR-3620-3p hsa-miR-4700-3p hsa-miR-586 hsa-miR-6780b-3p hsa-miR-5009-5p hsa-miR-371b-5p hsa-miR-548n
hsa-let-7c-5p hsa-miR-455-3p hsa-miR-302d-3p hsa-miR-146a-5p hsa-miR-4779 hsa-miR-200b-3p hsa-miR-3622b-3p hsa-miR-6883-3p hsa-miR-3612 hsa-miR-561-3p hsa-miR-4271 hsa-miR-7160-5p hsa-miR-4327 hsa-miR-429 hsa-miR-30d-5p hsa-miR-490-5p hsa-miR-4666a-3p hsa-miR-542-3p hsa-miR-302b-3p hsa-miR-520e-3p hsa-miR-3689c hsa-miR-196b-3p hsa-miR-6765-3p hsa-miR-17-5p hsa-miR-4330
hsa-miR-5589-5p hsa-miR-6746-5p hsa-miR-3926 hsa-miR-1267 hsa-miR-6516-3p hsa-miR-1909-5p hsa-miR-5089-5p hsa-miR-26b-5p hsa-miR-375-3p hsa-miR-92b-3p hsa-miR-30e-5p hsa-miR-649 hsa-miR-423-5p hsa-let-7f-2-3p hsa-miR-6838-5p hsa-miR-3074-5p hsa-miR-6786-5p hsa-miR-548aj-5p hsa-miR-331-3p hsa-miR-5186 hsa-miR-1295a hsa-miR-4287 hsa-miR-7-2-3p hsa-miR-548x-5p hsa-miR-769-3p
hsa-miR-183-5p hsa-miR-515-3p hsa-miR-6788-5p hsa-miR-6797-3p hsa-miR-1185-1-3p hsa-miR-490-3p hsa-miR-519e-3p hsa-miR-300 hsa-miR-550b-2-5p hsa-miR-1256 hsa-miR-6892-3p hsa-miR-548h-3p hsa-miR-15b-5p hsa-let-7a-2-3p hsa-miR-4659b-3p hsa-miR-3916 hsa-miR-4797-5p hsa-miR-98-3p hsa-miR-218-5p hsa-miR-422a hsa-miR-4436b-3p hsa-miR-324-3p hsa-miR-3666 hsa-miR-6506-5p hsa-miR-4476
hsa-miR-7151-3p hsa-miR-155-5p hsa-miR-3613-3p hsa-miR-1271-5p hsa-miR-302c-3p hsa-miR-6792-5p hsa-miR-522-3p hsa-miR-650 hsa-miR-520d-3p hsa-miR-31-5p hsa-miR-548ac hsa-miR-548a-3p hsa-miR-6511a-5p hsa-miR-520g-3p hsa-miR-181a-2-3p hsa-miR-1914-3p hsa-miR-3160-3p hsa-miR-548ae-3p hsa-miR-6871-5p hsa-miR-3606-3p hsa-miR-381-3p hsa-miR-6807-3p hsa-miR-7-1-3p hsa-miR-6130 hsa-miR-548t-5p
hsa-miR-6795-5p hsa-miR-6893-5p hsa-miR-4430 hsa-miR-6736-5p hsa-miR-152-3p hsa-miR-4756-5p hsa-miR-520b-3p hsa-miR-4438 hsa-miR-4705 hsa-miR-2115-3p hsa-miR-6799-5p hsa-miR-8485 hsa-miR-3150a-3p hsa-miR-3714 hsa-miR-1910-3p hsa-miR-548u hsa-miR-8073 hsa-miR-3908 hsa-miR-4311 hsa-miR-1252-5p hsa-miR-1229-5p hsa-miR-548aq-3p hsa-miR-302e hsa-miR-4433a-3p hsa-miR-548e-3p
hsa-miR-6840-3p hsa-miR-6771-5p hsa-miR-4745-3p hsa-miR-4728-5p hsa-miR-636 hsa-miR-6086 hsa-miR-744-3p hsa-miR-873-3p hsa-miR-30a-5p hsa-miR-579-3p hsa-miR-642a-5p hsa-miR-4720-5p hsa-miR-132-3p hsa-miR-5582-5p hsa-miR-4722-5p hsa-miR-4494 hsa-miR-6134 hsa-miR-3689a-3p hsa-miR-4747-5p hsa-miR-1272 hsa-miR-20b-5p hsa-miR-148b-3p hsa-miR-224-3p hsa-miR-939-5p hsa-miR-4519
hsa-miR-3189-5p hsa-miR-7-5p hsa-miR-6747-3p hsa-miR-5584-5p hsa-miR-548f-3p hsa-miR-378h hsa-miR-6742-3p hsa-miR-3650 hsa-miR-6794-3p hsa-let-7d-5p hsa-miR-96-5p hsa-miR-30c-2-3p hsa-miR-6885-3p hsa-miR-1913 hsa-miR-5688 hsa-miR-616-5p hsa-miR-5693 hsa-miR-1273h-5p hsa-miR-98-5p hsa-miR-6885-5p hsa-miR-510-5p hsa-miR-337-3p hsa-miR-1238-3p hsa-miR-548x-3p hsa-miR-10b-5p
hsa-miR-1226-3p hsa-miR-3685 hsa-miR-129-5p hsa-miR-615-3p hsa-miR-30b-3p hsa-miR-526b-3p hsa-miR-4783-3p hsa-miR-378b hsa-miR-4510 hsa-miR-297 hsa-miR-619-5p hsa-miR-520d-5p hsa-miR-19b-3p hsa-miR-149-3p hsa-let-7b-3p hsa-miR-4484 hsa-miR-6502-3p hsa-miR-298 hsa-miR-5008-3p hsa-let-7a-3p hsa-miR-6516-5p hsa-miR-6887-5p hsa-miR-3672 hsa-miR-2277-3p hsa-miR-5699-3p
hsa-miR-6165 hsa-miR-221-5p hsa-miR-373-5p hsa-miR-4768-3p hsa-miR-6127 hsa-miR-513a-3p hsa-miR-570-3p hsa-miR-4533 hsa-miR-7152-5p hsa-miR-7106-5p hsa-miR-93-5p hsa-miR-4709-3p hsa-miR-196a-5p hsa-miR-302f hsa-miR-4668-5p hsa-miR-664b-3p hsa-miR-6780b-5p hsa-miR-760 hsa-miR-590-3p hsa-miR-378a-3p hsa-miR-1260b hsa-miR-766-3p hsa-miR-520h hsa-miR-6831-3p hsa-miR-193a-3p
hsa-miR-7107-5p hsa-miR-222-3p hsa-miR-7112-3p hsa-miR-761 hsa-miR-512-5p hsa-miR-5700 hsa-miR-449c-3p hsa-miR-26a-5p hsa-miR-190a-3p hsa-miR-410-3p hsa-miR-4767 hsa-miR-5696 hsa-miR-4478 hsa-miR-4780 hsa-miR-4755-5p hsa-miR-4446-5p hsa-miR-6884-5p hsa-miR-101-5p hsa-miR-2467-3p hsa-miR-301a-3p hsa-miR-1229-3p hsa-miR-497-5p hsa-miR-7977 hsa-miR-6504-3p hsa-miR-665
hsa-miR-605-3p hsa-miR-20a-5p hsa-miR-100-5p hsa-miR-4731-5p hsa-miR-342-3p hsa-miR-6876-5p hsa-miR-380-3p hsa-miR-4453 hsa-miR-4649-3p hsa-miR-744-5p hsa-miR-520c-3p hsa-miR-6808-5p hsa-miR-548bb-3p hsa-miR-6505-3p hsa-miR-4252 hsa-miR-7153-5p hsa-miR-6883-5p hsa-miR-1276 hsa-miR-3122 hsa-miR-148a-3p hsa-miR-3660 hsa-miR-4766-5p hsa-miR-4641 hsa-miR-7157-3p hsa-miR-548c-3p
hsa-miR-455-5p hsa-miR-32-5p hsa-miR-24-3p hsa-miR-4635 hsa-miR-5008-5p hsa-miR-124-3p hsa-miR-4701-3p hsa-miR-193b-3p hsa-miR-3185 hsa-miR-454-3p hsa-miR-6763-5p hsa-miR-504-3p hsa-miR-15a-5p hsa-miR-6864-3p hsa-miR-181a-5p hsa-miR-4758-3p hsa-miR-1-5p hsa-miR-4804-3p hsa-miR-670-3p hsa-miR-4720-3p hsa-miR-4711-5p hsa-miR-8075 hsa-miR-5011-5p hsa-miR-33a-5p hsa-miR-1294
hsa-miR-324-5p hsa-miR-6825-5p hsa-miR-6083 hsa-miR-6499-3p hsa-miR-7106-3p hsa-miR-4659a-3p hsa-miR-4487 hsa-miR-33b-5p hsa-miR-5680 hsa-miR-4423-5p hsa-miR-7111-3p hsa-miR-6073 hsa-let-7a-5p hsa-miR-4257 hsa-miR-3120-3p hsa-miR-378f hsa-miR-146b-5p hsa-miR-548aj-3p hsa-miR-3175 hsa-miR-1278 hsa-miR-3609 hsa-miR-19a-3p hsa-miR-6768-5p hsa-miR-6771-3p hsa-miR-3662
hsa-miR-499b-5p hsa-miR-873-5p hsa-miR-4537 hsa-miR-30c-1-3p hsa-miR-4317 hsa-miR-4796-3p hsa-miR-6133 hsa-miR-1262 hsa-miR-558 hsa-miR-374b-5p hsa-miR-124-5p hsa-miR-3190-5p hsa-miR-5690 hsa-miR-6881-3p hsa-miR-3661 hsa-miR-106a-5p hsa-miR-5590-3p hsa-miR-373-3p hsa-miR-3135b hsa-miR-520a-3p hsa-miR-524-5p hsa-miR-4662a-5p hsa-miR-4725-3p hsa-miR-1301-3p hsa-miR-1304-3p
hsa-miR-708-5p hsa-miR-1321 hsa-miR-30c-5p hsa-miR-877-5p hsa-miR-92a-3p hsa-miR-450a-1-3p hsa-miR-6501-5p hsa-miR-203b-3p hsa-miR-202-5p hsa-miR-195-5p hsa-miR-549a-3p hsa-miR-146a-3p hsa-miR-93-3p hsa-miR-6797-5p hsa-miR-548j-3p hsa-miR-512-3p hsa-miR-4739 hsa-miR-424-3p hsa-miR-769-5p hsa-miR-1343-5p hsa-miR-5093 hsa-miR-7109-5p hsa-miR-130b-3p hsa-miR-567 hsa-miR-25-5p
hsa-miR-7854-3p hsa-miR-3123 hsa-miR-30b-5p hsa-miR-3619-5p hsa-miR-3606-5p hsa-miR-6129 hsa-miR-3689b-3p hsa-miR-6776-5p hsa-miR-500a-5p hsa-miR-139-5p hsa-miR-181d-5p hsa-miR-3973 hsa-miR-5694 hsa-miR-1227-3p hsa-miR-18a-5p hsa-miR-423-3p

microRNA set: mRNA polyadenylation (GO:0006378)
